Organism: Homo sapiens
Source: HumanCyc, ConsensusPathDB

Genes (1):
- SUOX (sulfite oxidase)

Pathway: sulfite oxidation
